# decreased abdominal fat pad weight

Organism: Mus musculus
Source: Mouse Genome Informatics, Mammalian Phenotype annotations of single-gene genotypes

less than average weight of the encapsulated adipose tissue in the abdomen

Genes whose perturbation gives this phenotype (10):
- Abhd11 (abhydrolase domain containing 11): Abhd11<tm1Esco>/Abhd11<tm1Esco> PMID:32579589
- Cdkal1 (CDK5 regulatory subunit associated protein 1-like 1): Cdkal1<Gt(6062)Tgen>/Cdkal1<Gt(6062)Tgen> PMID:23173044
- Dusp1 (dual specificity phosphatase 1): Dusp1<tm1Brv>/Dusp1<tm1Brv> PMID:16814733
- Kcnj11 (potassium inwardly rectifying channel, subfamily J, member 11): Kcnj11<tm1Sse>/Kcnj11<tm1Sse> PMID:20074528
- Klf3 (Kruppel-like transcription factor 3 (basic)): Klf3<m1Cmhd>/Klf3<+> PMID:23874215; Klf3<Gt(XS0187)Wtsi>/Klf3<Gt(XS0187)Wtsi> PMID:23874215; Klf3<Gt(CH0516)Wtsi>/Klf3<Gt(CH0516)Wtsi> PMID:23874215
- Npc1 (NPC intracellular cholesterol transporter 1): Npc1<m1N>/Npc1<m1N> PMID:15105438
- Nr2c2 (nuclear receptor subfamily 2, group C, member 2): Nr2c2<tm1Amj>/Nr2c2<tm1Amj> PMID:20864514
- Ppard (peroxisome proliferator activator receptor delta): Ppard<tm1.1Rev>/Ppard<tm1.1Rev> PMID:11756685
- Prlr (prolactin receptor): Prlr<tm1Cnp>/Prlr<tm1Cnp> PMID:11159821
- Trpv1 (transient receptor potential cation channel, subfamily V, member 1): Trpv1<tm1Jul>/Trpv1<tm1Jul> PMID:18503767

Identifier: MP:0009287
Synonyms: decreased abdominal fat depot weight; reduced abdominal fat depot weight; reduced abdominal fat pad weight
Parent terms: is a abnormal abdominal fat pad morphology
